# GO0031145 anaphase promoting complex dependent proteasomal ubiquitin dependent protein catabolic process

Organism: Mus musculus
Source: miEAA, miRWalk GO mature

microRNAs (1):
mmu-miR-483-3p
